Cell type: Double-negative progenitor, Thymus
Species: Mus musculus
Database: CellMarker 2.0
Papers: Development of double-positive thymocytes at single-cell resolution. Genome medicine 2021 (PMID 33771202)
Tissue: Thymus
Condition: normal

Marker genes (1):
- Il2ra (interleukin 2 receptor, alpha chain): experiment (PMID 33771202)
